# Formin, FH3 domain

Organism: Homo sapiens
Source: Enrichr library InterPro Domains 2019
Set type: genes whose proteins contain a domain or belong to a family
Resource: https://www.ebi.ac.uk/interpro/

Genes (9):
DAAM2 FMNL1 FMNL2 DIAPH2 FMNL3 DAAM1 INF2 DIAPH3 DIAPH1
